microRNA set: RP1-136J15.3
Species: Homo sapiens
Database: miEAA, NPInter mature

microRNAs (18):
- hsa-miR-454-3p
- hsa-miR-301a-3p
- hsa-miR-302e
- hsa-miR-520b-3p
- hsa-miR-152-3p
- hsa-miR-212-5p
- hsa-miR-302b-3p
- hsa-miR-301b-3p
- hsa-miR-520c-3p
- hsa-miR-302d-3p
- hsa-miR-520e-3p
- hsa-miR-132-3p
- hsa-miR-3666
- hsa-miR-4295
- hsa-miR-520f-3p
- hsa-miR-106a-3p
- hsa-miR-130b-3p
- hsa-miR-130a-3p
